ZNF224 (zinc finger protein 224)
Homo sapiens, ChIP-Atlas target genes

Method: ChIP-seq peaks within 5 kb of the transcription start site, averaged over public experiments; at most 1,000 genes are listed

Genes ranked by mean peak score (1000):
NPAS4 IQSEC3 XKR7 FRG2C MTRNR2L2 MSH3 DHFR ACOT6 MTRNR2L1 MTRNR2L8 PGF INSM2 FRG2 ALS2 LIN28A HTR5A RAB37 SORBS3 DUX4 HBA2 HBA1 SMIM17 RANBP3 CELSR3 NKX1-1
REG4 AATF KATNA1 CPLX2 BARHL1 L1CAM DTD2 CHGB FAM24A RBM28 ABCC6 PMS2 AIMP2 KDM3A MED23 SLC7A6OS PRMT7 GLRA1 TIGD1 EIF4E2 LEMD3 GCFC2 GTF3C3 NTSR2 SPOP
RPL31 IRF9 MFF CEP295 TCAIM TINF2 RABGGTA NME1-NME2 NME1 IPO4 MIA2 CMTR2 ABCA3 SAYSD1 POLR3E HBQ1 ANKRD36C RWDD1 VRK2 SCFD1 PGRMC2 AGPS PTPRS E2F6 CDIP1
SLC25A21 H4C12 SPATA25 NEURL2 CTSA RBM45 PDE11A RSPH3 GDAP1L1 PET117 KAT14 DDX18 LHFPL5 MTF2 KCNH7 KANSL3 FER1L5 RBM18 MRRF ZNF337 CRLS1 ZFYVE27 RFC1 ZCCHC3 TMEM242
HECTD1 ARL6IP1 ANKAR TK2 PLEKHM3 CKLF-CMTM1 CKLF HEATR5A ZPBP2 HEMK2 IKZF3 EPM2A USP40 NDUFAF5 ESF1 RNF103-CHMP3 RMND5A TRIM37 PCNA DHDDS UBE2Q1 PSMF1 STX16 STAT3 THOC3
MTIF2 ZFHX2 THTPA SLC35A3 VTA1 NMBR C14orf93 SCAND1 NUF2 SNAP25 MRPL44 FN3K DHRS4L2 COL23A1 LDAH SCAF11 PUM2 LTV1 CSTF1 AURKA ATR GOSR2 EBAG9 WDR35 POLE4
NDUFS7 NHLRC1 RAD50 NUP54 FRA10AC1 CERS6 ATIC TMEM106B CDK5RAP1 NUBP1 FANCL GINS1 TBC1D13 MORN2 DHX57 MRPL38 ANKRD36 WTAP SOD2 OXA1L GEMIN2 RALGAPA1 EVI5 PPP1R3C CCNL1
PRMT5 ODC1 BRMS1L CCDC92B H4C15 H4C14 CRNKL1 CFAP61 NAA20 GOPC DPY30 CTDSPL VPS29 RAD9B HDAC2 FOXN2 DNAH14 RNF130 PABPN1 SNRPB2 RPS7 SF3B6 MSL2 FAM228B WDR36
SMIM26 EIF4A3 H4C11 FAM177A1 NAT10 DYNLRB2 CDC16 ABCF1 UTP11 MRPL45 LUC7L TRAK2 TMEM230 STRADB PEX3 MRPS23 CPQ ADAT2 TRPC4AP MOB4 RTF2 GDAP1 CCDC200 PMVK SNX17
MYT1 EIF2B4 OR2T1 FAM187A EFTUD2 DNAAF19 AHI1 TIGD6 POLR2C HMGXB3 EAPP SLC25A13 KDM8 NDUFA12 MRPL3 COG7 LATS1 KRI1 CDKN2D SRSF6 COPS7A ZNF184 SCGN PKP4 CCDC148
RNASEH1 KCNK12 THUMPD1 SNRPB NOL11 NOC3L DDX1 CITED2 ZSCAN30 TUBE1 SLC25A36 NBPF1 METTL9 FAM229B ACAD9 ZNF451 GORASP2 USPL1 POLR2J3 NIPA1 MMADHC HMGB1 ESYT3 TRMT11 PIK3R3
OPRL1 NSUN5 LKAAEAR1 XRCC5 DYNLT2 NFU1 MDP1 FAM227B ERMARD DTWD1 CHMP4A AAR2 SRP54 ZNF84 SIK2 PRORP PPP2R3C COMMD2 ZNF292 TOMM34 MITD1 DGAT1 TUBGCP3 PHF20 KAT5
SLC25A10 G2E3 CCDC88A COMMD1 AP3S2 DCP1A WFDC3 USP37 STAT1 DNTTIP1 CNOT9 CIMIP6 AARS2 TEFM DHX40 CTR9 TBC1D19 MTX2 FAABTP SLC39A3 TM9SF1 LRP2BP CSE1L ANKRD37 TRA2B
RPS3A KIAA1586 IMPDH2 RIOK1 PLS1 HES3 GTF2H2C_2 GTF2H2C EDEM2 CAGE1 ZNF286A LMCD1 SLC33A1 RBBP9 ROMO1 NFS1 UBAP2L LTAP1 ARFGAP3 USP14 SRP68 SEC23A NOP14 GRK4 GALR2
FBXO33 TOMM5 RANBP2 NR1D1 TMX3 KIAA1958 CCDC102B HSDL2-AS1 C10orf88 TRAM1 CCDC59 STK4 SLX4IP RPL5 PPP1CB MKKS SLC35B3 PCNX4 SLC24A1 INTS14 ANKRD36B UBR4 SMIM8 RAB5IF HDAC4
IARS1 AIP SNX5 MGME1 CWC25 CD320 CASC3 RIMOC1 DNAJA2 SGF29 RARS1 NPIPB6 MIPOL1 C6orf89 TMA16 AKAP10 ACSL3 MRPL17 ZNF23 ZCCHC7 SPAG16 TMX4 CNTRL C5 ANKEF1
SRSF2 MFSD11 H3C3 H2BC3 DHRS4L1 SACM1L FUS UBE2D3 STT3B SMARCAL1 RBM12 PPM1D CPNE1 CISD2 AOX1 TDP2 ACOT13 ZSCAN26 THNSL1 NAE1 TEX14 SF3B5 RAD51C NADK2 GMCL1
VGF SECISBP2 PSMA6 MXD1 FBF1 COPS8 PTDSS1 PSMD3 MTERF3 DHRS4 RMND1 PIGF CRIPT DCPH1 UBFD1 SIGLEC10 RPL37A EARS2 SSBP1 SRFBP1 NANP MKS1 APMAP ZNF219 TRIP4
TMEM253 THOP1 SGTA PRMT3 PRKDC POLR1H NRL MCM4 DCAF11 CDC73 TRMT61B TMEM181 STK25 U2SURP SNF8 NFATC3 LYRM2 EIF3C RABL2B NABP1 TMEM186 RPL27 PMM2 MRS2 DCP1B
SUPT3H RPL10A PDRG1 NET1 EIF2S2 CCDC66 ADI1 NUP107 ATP5F1E SLBP RRN3 COMMD8 AMZ2 USP30 TTC23L SCAPER SCAND3 TAF15 YTHDC1 USP4 TTI1 RPRD1B EZH1 DIABLO BBS5
ZKSCAN8 USP42 SKIC3 PIGU NCOA3 FRG1 ARSK SLC17A9 NPIPB9 LAMTOR5 SRSF11 SLC44A1 LRRC40 GOT2 BAG2 L3HYPDH JKAMP DNAJC11 DLGAP3 CNPY3 CHEK1 ZSCAN12 TSEN15 OLA1 H4C3
H1-6 COPS4 SMG1 SLC30A6 TSLIG3A WDR89 NUS1 NOL7 KCTD5 GTF2H2 ZBTB9 UBR2 TRMO SNAPC5 NXF1 MTHFD2L ALG10B ZNF644 SAMD10 PRPF6 LRRC59 CPPED1 PNPLA8 DUS2 DDX28
TTC14 SST RPS6 NAPB KIFC1 GCLC AKAP19 RSL1D1 RPS15 OSBPL8 CPS1 CCNC SF3A3 RMDN2 HAUS4 EVA1A EFCAB13 RGS2 LTB4R LDHA CIDEB CEBPZ VPS16 VARS2 TRAPPC6B
PNN PCED1A MRPL52 LTO1 LCLAT1 ITPRID2 HDHD2 DNAJC19 COMMD3-BMI1 COMMD3 BMI1 TCFL5 MARCHF7 CCDC83 TTPAL PALB2 KCTD18 DCTN5 USP53 MANBAL KIFAP3 EIF2B3 ZNF527 TRAPPC12 MBIP
ERLEC1 EIPR1 EIF3CL BPHL ASB3 ZC3H15 UGP2 SRSF1 RBSN PPIL1 MRPL19 CACYBP SULT1A4 SULT1A3 SHQ1 RDH14 NUDT15 DUS4L-BCAP29 DUS4L COG5 ANO10 ABHD5 ZNF25 UGDH EEF2K
AGL UGGT1 RPS10-NUDT3 RPS10 CCT4 C16orf46 C14orf119 ASXL2 ACIN1 SF3A2 RPS29 POT1 POLR3B PLEKHJ1 PBX3 DAD1 BIRC2 ARL14EP PSME3 PSMD9 PNPO NAGK HPD ATP6V0D1 AGRP
ACTR3 USP45 SPOPL FAM47E-STBD1 FAM47E DPY19L4 CCDC107 ANKS4B TNXB RNF43 DDX46 CYP20A1 COQ9 CIAPIN1 UNC50 THAP5 SPEF2 PYURF PTP4A2 PIGY MRPS31 HERC3 DNAJC24 DNAJB9 DCDC1
COA5 BIRC5 RPGRIP1L FTO FILIP1L ZCCHC9 VCPKMT TRIM27 NEK2 FUCA2 DDX19B XKR9 STX18 STAM2 SLC26A8 PNPT1 MAPK14 LACTB2 GET4 DRG2 PEX39 TBC1D32 INTS12 GSTCD GRPEL2
EIF3H ALG10 ZNF343 TVP23B OSGEP MTHFD2 IFT172 HOMEZ APEX1 ALG1 SLX1B SLX1A PCDH8 LIN54 CTNNBL1 CEP192 BOLA2B BOLA2 ZNF180 RPL37 RBM7 MEMO1 IPO13 C11orf71 VMA12
POLDIP2 GPN1 GNPDA2 CCDC121 TBPL1 NPPB FANCA TSLIG3B CBFB ABCB6 ZNF133 TGFBRAP1 TEX46 NUP153 MRPL21 LRRC58 KDM1A IGHMBP2 CEBPE ANAPC11 ALYREF TTC4 RBBP6 NOB1 NME6
MPHOSPH10 MCEE HINT3 EPB41L4B C6orf136 ZC3H13 WDR43 TMEM169 STX8 SDHAF3 PRRT2 PECR PARP2 MAZ FERMT1 EEF1AKMT1 CFAP52 ADIPOR2 RPS15A PBRM1 NHEJ1 HMGN3 GNL3 FASTKD1 DHX16
CLK1 BAIAP2 ZNF397 ZDHHC21 SYNGAP1 POR KLHL12 EXD2 ENOSF1 CUTA CFAP20 CDCA7 CCDC126 BNIP1 BMS1 WASHC2C VPS72 VPS35L SNRPD1 PHOSPHO2 MMAA CFAP210 ZGPAT ZFP1 TIMM50
THUMPD2 SH3YL1 POLR3G PDIA5 MBLAC2 ATP5MC2 ARFRP1 AFF4 ACP1 TSGA10 TOP3B TNFRSF21 TMEM101 RALGAPA2 PSMD7 CBX1 C2orf15 ASNS AP3S1 IFT70B SLC17A5 RBM4B RAB11A PDE7A NOL10
MRPL27 FOXJ3 EME1 ATP5MC3 ABT1 CDC50A SETD6 HLTF CRBN CLGN ZSCAN9 ZC3H6 WDR33 TCP1 TBP PSMB1 PPP4R3B NBN MRPL18 CYCS CTBS CENPW C4B_2 C4B LANCL1
ARB2A ETFDH DEPDC7 CEP120 C4orf46 AP3M2 STARD7 SPAG4 PBLD HNRNPH3 EXD1 CHP1 ASPH SOS1 RIF1 PARK7 CDC5L ZNF212 TEX10 TACO1 SRSF7 SMC3 DNAJC10 ZNF76 ZNF391
TMEM14B SLC35F5 DMAP1 ANKRD17 AASDH RALGAPB NCBP2AS2 NCBP2 ERCC3 COQ5 CENPC AQR SUGP2 REXO5 PARL LRP6 LCMT1 ERI2 COPB1 ASNSD1 ASDURF ARMC6 ZCWPW2 TMEM14A TIMM22
SVOP MIS18BP1 MFAP3 ITCH FAM114A2 CTH AZI2 ZNF843 TMEM170A TAF8 STMN3 SLC25A51 RTEL1 R3HCC1 SLC60A2 GTF3C2 FITM2 ERCC4 DDX19A CCND3 RIPK1 RIDA POP1 MRPL10 LRRC46
IER3 FLOT1 IFT70A PPP1R11 PPA2 NDUFB6 DUSP11 CFL2 CALM1 C2orf78 BUD13 TIMM17A THUMPD3 SRRM3 NDUFAF1 DEF6 AGGF1 ZNF165 XYLB STAG1 PLK3 NEDD9 KDM4C GPR39 FNIP1
FAN1 EIF2D DLL3 CCDC6 APPBP2 FASTKD4 MED31 LRIF1 IDE EPS8 C17orf100 TOR1AIP2 TOR1AIP1 TM9SF4 TAF3 SIAH1 RUSF1 MFSD1 GNPAT FSAF1 BOLA2-SMG1P6 UTP18 NSFL1C MMP24 MBTD1
DYNC2LI1 DNAJC25-GNG10 DNAJC25 UBA52 TRMT6 TRAF6 SRP19 RAG1 PRDX1 MCM8 C15orf61 ATXN1L ZNF232 USP6 TBCD SEC14L1 PREPL PKIG PDCD11 NCOA5 LOC110384692 IPMK EIF3A CISD1 CENPA
